# GOBP_GLYCOSYLCERAMIDE_METABOLIC_PROCESS

Organism: Homo sapiens
Source: MSigDB 2026.2.Hs, GO biological process

glycosylceramide metabolic process

Members (24):
- B3GALT1 (beta-1,3-galactosyltransferase 1)
- B3GALT2 (beta-1,3-galactosyltransferase 2)
- B4GALT3 (beta-1,4-galactosyltransferase 3)
- FA2H (fatty acid 2-hydroxylase)
- GAL3ST1 (galactose-3-O-sulfotransferase 1)
- GALC (galactosylceramidase)
- GBA1 (glucosylceramidase beta 1)
- GBA2 (glucosylceramidase beta 2)
- GBA3 (glucosylceramidase beta 3 (gene/pseudogene))
- GLA (galactosidase alpha)
- GLTP (glycolipid transfer protein)
- LCT (lactase)
- MIR127 (microRNA 127)
- MIR16-1 (microRNA 16-1)
- MIR195 (microRNA 195)
- PRKAA1 (protein kinase AMP-activated catalytic subunit alpha 1)
- PRKCD (protein kinase C delta)
- PSAP (prosaposin)
- SCARB2 (scavenger receptor class B member 2)
- SGMS1 (sphingomyelin synthase 1)
- ST6GALNAC3 (ST6 N-acetylgalactosaminide alpha-2,6-sialyltransferase 3)
- ST6GALNAC6 (ST6 N-acetylgalactosaminide alpha-2,6-sialyltransferase 6)
- UGCG (UDP-glucose ceramide glucosyltransferase)
- UGT8 (UDP glycosyltransferase 8)

Exact source: GO:0006677
